GO term: biliverdin reductase [NAD(P)H] activity
Species: Bos taurus
Database: Gene Ontology annotations
Description: Catalysis of the reaction: bilirubin IXalpha + NAD(P)+ = biliverdin IXalpha + NAD(P)H + H+.
Identifier: GO:0004074
Synonyms: biliverdin reductase [NAD(P)+] activity
Parent terms: is a oxidoreductase activity, acting on the CH-CH group of donors, NAD or NADP as acceptor
Child terms with annotated genes: biliberdin reductase (NADH) activity (1)
Aspect: molecular function
Evidence codes: IBA biological aspect of ancestor; IEA electronic annotation; ISS sequence or structural similarity

Genes annotated directly (2):
- BLVRA (biliverdin reductase A): enables, IEA
- BLVRB (biliverdin reductase B): enables, ISS; IBA
